Organism: Homo sapiens
Source: Harmonizome dataset COMPARTMENTS Curated Protein Localization Evidence Scores
Set type: cellular component
Association: protein-cellular component associations by integrating evidence from manual literature curation
Measurement: association by literature curation

Genes (106):
TAF3 POLR3GL PPARGC1A CTR9 TBP PEX2 POLR2E POLR2D POLR2G CDC73 POLR1C TAF2 TAF9 RPRD1A RPRD1B CCNH RPRD2 TAF5L KAT2A POLR2F POLR2A POLR2C MYO6 RECQL5 TAF13
TAF12 TAF11 TAF10 PAF1 SKIC8 MNAT1 RTF1 POLR2B POLR2L POLR2I POLR2H POLR2K POLR2J CDK7 SUPT3H TAF9B TAF4 RPAP2 POLR3A TAF8 ERCC2 ERCC3 POLR3F TADA3 POLR3G
POLR3D POLR3E POLR3B POLR3C URI1 GTF2H4 GCOM1 POLR3H TAF5 TAF6 TAF7 TRRAP TBPL1 GTF2H3 MMS19 GTF2H2 GTF2H1 LEO1 INTS11 ELP3 INTS10 INTS12 ELP4 INTS5 TAF1
INTS3 INTS2 GTF2F1 INTS1 INTS7 GTF2A2 GTF2A1 INTS6 INTS4 INTS9 INTS8 ELP1 POLR1F ELP2 POLR1D POLR1E POLR1H POLR3K ZNF768 SEM1 CCNC TAF1L TAF4B TAF7L ERCC4
GTF2E2 POLR1G GTF2F2 ERCC1 POLR1A GTF2A1L

Gene list: dna-directed rna polymerase complex
A protein complex that possesses DNA-directed RNA polymerase activity. (Gene Ontology, GO_0000428)
